Organism: Gallus gallus
Source: Gene Ontology annotations
Aspect: biological process
Evidence codes: IEA electronic annotation; ISS sequence or structural similarity

Genes annotated directly (1):
- MAPRE1 (microtubule associated protein RP/EB family member 1): involved in, ISS; IEA

GO term: protein localization to astral microtubule
A process in which a protein is transported to, or maintained in, a location within an astral microtubule.
Identifier: GO:1902888
Synonyms: protein localisation in astral microtubule; protein localisation to astral microtubule; protein localization in astral microtubule
Parent terms: is a protein localization to spindle microtubule; is a protein localization to cytoplasmic microtubule
